Transcription factor: PRDM12 (PR/SET domain 12)
Species: Homo sapiens
Database: ChEA3 tissue library, retina
Content: genes co-expressed with the factor in samples of this tissue

Co-expressed genes (300):
RP11-216L13.21, SNX18P2, RP11-80H5.5, TFRC, FOXL2, TOB2P1, NIPA2, MYZAP, RHOQP1, RP1-85D24.1, TNFSF9, FSTL3, SIX2, PRR25, LRFN4, SAC3D1, GPATCH4, ISM2, CDYL2, ATP1B3, MCRIP2P1, REXO4, HPDL, ATAD3A, HRCT1,
PPM1G, EIF3A, CH17-270A2.2, NOLC1, ADGRF3, RHOG, ZBTB45P2, RP11-350O14.18, RASSF1, TEKTIP1, RNF223, PFN1P6, CD55, SLC45A3, EPOP, MFSD12, NPY4R, CTB-159G17.4, ABCF1, RP11-571M6.15, SNX18P25, TSACC, NUP98, MSLN, RP11-736N17.9,
EIF4EBP1, CPS1, DFFBP1, UPF3AP3, BIK, DUSP9, LRRC26, POP1, RAP2CP1, CCN5, MSLNL, RP11-259G18.1, FEN1, RP11-29H23.5, SAPCD2P3, CHMP2B, GAL, HMX3, COLGALT1, PTGES, SGPP1, COA6, FOXA1, FOXD4L1, YBX1,
RP11-1H8.4, FOXD4L4, RP4-756H11.4, AP1M2, LRRC45, AC016577.1, GLRX2, GTPBP3, MISP, CIMAP1B, UCK2, PSCA, SSU72P6, RP5-1065J22.4, EPPK1, H3C13, PROB1, TWNK, TMEM243, SLC25A20, IPPK, KCNK15, POP7, MYC, RP11-23J9.6,
ALPG, P2RX5, F12, TESC, RP5-862P8.2, RNASEH1, ZBTB7B, MAGEB2, OSBPL5, C11orf86, ALPP, RRS1, PAGE1, HOXA10-HOXA9, HOXA13, CT83, ALPI, RP11-495P10.9, PGAM5, AKAP8P1, HOXA11, INTS13, TMEM238, PRR5L, HACD2,
MRPS35P3, BRIX1, RP11-712L6.8, CARD10, ALDH18A1, EN2, GMDS, FRAT2, PRSS21, RP11-470B22.1, GTPBP4, S100P, PPAN-P2RY11, ZYG11A, NPY4R2, MAGEA3, DDX21, PFN1P3, RRM1, HOXC11, RP3-406C18.1, CTC-295J13.3, AC009133.22, CDC123, RNY4P13,
TBXA2R, H2AC19, NCR3LG1, CDC6, RPS24P17, TSSK5P, MAGEB6, MYPN, FOXN1, PCSK9, RP11-599B13.9, KCNH3, PKP3, RFX5, PIP5K1A, DDN, ART1, SLC12A3, PDCD11, BST2, ESYT2, DNPH1, TLX3, RP11-573D15.1, RP11-748H22.1,
IGFL1P1, SLC25A24P1, AJM1, MAGEA6, FOXE1, RP13-672B3.5, URB2, LGALS9B, DVL1, RASL11A, H3C15, H3C14, HOXA10, AC087762.1, PRR23A, PPP1R15B, EIF1P4, RPUSD2, AL022344.2, RP11-471M2.4, CFAP157, EPRS1, SPINK6, LY6K, EIF3B,
RP11-145E5.5, H3C9P, CFAP119, IGHV1OR15-4, RP11-361C13.1, POU2AF2, ZNRF2P1, RP5-1061H20.3, PPAN, ARRDC2, ABCC2, NDUFAF2, PNKDP1, HOXC13, EVPLL, SNX18P7, ATP5MC1P6, AC129492.1, RPL18P13, INO80B, IER5L, MTND3P1, HHEX, KLF4P1, IFRD2,
CYSRT1, CHAF1A, MAGEA9, RP11-561C5.4, ZNF598, CDC25A, RP11-762N20.1, TUFT1, ERGIC1, AL928654.7, ABT1, FAM201B, AP001187.11, HOXC10, PCGF6, JPH1, AGFG2, PUSL1, ZFHX3, WDR38, WNT10B, COL7A1, ATAD3B, CTD-3222D19.2, RP11-144G6.13,
CIMAP1C, RP11-313M3.1, HAUS6, HSD17B1P1, CUL4A, GDA, AC006130.4, WRNIP1, RP11-62C3.8, SLC27A2, SLX9, RP11-109L13.5, AC092570.1, CHAD, ASS1P1, PRKCI, RP11-775A1.2, HOXC5, SPRTN, TMPRSS9, GGCT, FAHD1, PRPS2, DNMT3L, ASF1B,
PRRG2, PZP, CBR1, MGAT2, HNRNPA1P33, PDF, PTDSS1, UBE3C, FOXD4, SSTR1, LRRC59, SERBP1, TSR1, ALS2CL, NOP14, LENG9, BMS1, RHOV, PROC, ACBD3, CD24P2, IARS1, RP13-766D20.1, LYAR, LRR1
